X-linked chronic idiopathic intestinal pseudo-obstruction
Caenorhabditis elegans, Alliance of Genome Resources disease annotations

An intestinal pseudo-obstruction that has material basis in mutations in the FLNA gene on chromosome Xq28.

Identifier: DOID:0080681
Synonyms: CIIP; CIIPX; CIIP, X-LINKED; Congenital Idiopathic Intestinal Pseudoobstruction; Intestinal pseudoobstruction chronic idiopathic; Intestinal Pseudoobstruction, Neuronal, Chronic Idiopathic, with Central Nervous System Involvement
Parent terms: is a X-linked recessive disease; is a intestinal pseudo-obstruction
Evidence codes: IEA electronic annotation

Associated genes (1):
- fln-1 (Calponin-homology (CH) domain-containing protein;FiLamiN (actin binding protein) homolog): implicated via orthology, IEA based on FLNA (Hsa)
